microRNA set: nerve growth factor receptor binding (GO:0005163)
Species: Rattus norvegicus
Database: miEAA, GO Annotations indirect mature

microRNAs (6):
- rno-miR-206-3p
- rno-miR-376b-5p
- rno-miR-10b-5p
- rno-miR-124-3p
- rno-let-7d-5p
- rno-miR-134-5p
